Organism: Danio rerio
Source: ZFIN single-gene phenotypes, by affected structure or process
Aspect: biological process

Genes whose perturbation gives this phenotype (1):
- six1b (SIX homeobox 1b): (disrupted) AB + MO4-six1b ZDB-PUB-080922-1; (disrupted) gz5Tg + MO4-six1b ZDB-PUB-080922-1; (disrupted) AB + MO5-six1b ZDB-PUB-080922-1

Phenotype: somitomeric trunk muscle development
The process whose specific outcome is the progression of the somitomeric trunk muscle over time, from its formation to the mature structure. The somitomeric trunk muscle is derived from somitomeric mesoderm. The muscle begins its development with the differentiation of the muscle cells and ends with the mature muscle. An example of this process is found in Mus musculus.
Identifier: GO:0002075
Parent terms: is a skeletal muscle organ development
